ribosomal small subunit biogenesis
Candida dubliniensis CD36, Gene Ontology annotations

A cellular process that results in the biosynthesis of constituent macromolecules, assembly, and arrangement of constituent parts of a small ribosomal subunit; includes transport to the sites of protein synthesis.

Identifier: GO:0042274
Synonyms: ribosomal small subunit biogenesis and assembly
Parent terms: is a ribonucleoprotein complex biogenesis; part of ribosome biogenesis
Child terms with annotated genes: ribosomal small subunit assembly (1); maturation of SSU-rRNA (5)
Aspect: biological process
Evidence codes: IEA electronic annotation

Genes annotated directly: acts upstream of or within, IEA (4):
- CD36_54440 (uncharacterized protein)
- HBR3 (rRNA-binding endoribonuclease)
- RPS21B (40S ribosomal protein eS21)
- YST1 (40S ribosomal protein uS2)

Further genes annotated to more specific terms (5):
- CD36_28330 (ribonuclease P/MRP protein subunit)
- RPP1 (RNA-binding RNA processing protein)
- CD36_82830 (RNA-binding protein)
- CD36_29570 (ribosome biosynthesis protein)
- RPS28B (40S ribosomal protein eS28)
